Organism: Canis lupus familiaris
Source: Gene Ontology annotations
Aspect: biological process
Further genes annotated only to more specific terms: 503
Evidence codes: IBA biological aspect of ancestor

Genes annotated directly: involved in, IBA (11):
- A0A8I3NPP5
- A0A8I3NUE4
- A0A8I3P446
- A0A8I3PFZ3
- ISG15 (ISG15 ubiquitin like modifier)
- LOC100685053 (ubiquitin)
- NEDD8 (NEDD8 ubiquitin like modifier)
- RPS27A (ribosomal protein S27a)
- UBA52 (ubiquitin A-52 residue ribosomal protein fusion product 1)
- UBB (ubiquitin B)
- UBC (ubiquitin C)

GO term: modification-dependent protein catabolic process
The chemical reactions and pathways resulting in the breakdown of a protein or peptide by hydrolysis of its peptide bonds, initiated by the covalent modification of the target protein.
Identifier: GO:0019941
Synonyms: modification-dependent protein breakdown; modification-dependent protein catabolism; modification-dependent protein degradation; modification-dependent proteolysis; modification-initiated protein catabolic process; modification-initiated protein catabolism
Parent terms: is a protein catabolic process; is a modification-dependent macromolecule catabolic process
Child terms with annotated genes: ubiquitin-dependent protein catabolic process (501); prenylated protein catabolic process (2); oxidation-dependent protein catabolic process (1)
